epilepsies
Homo sapiens, Harmonizome dataset GeneRIF Biological Term Annotations

Set type: biological term
Association: gene-biological term associations from literature-supported statements describing functions of genes
Measurement: association by literature curation

Genes (29):
- GABRG2 (gamma-aminobutyric acid type A receptor subunit gamma2)
- GJA1 (gap junction protein alpha 1)
- NRXN1 (neurexin 1)
- DEL15Q13.3 (Chromosome 15q13.3 microdeletion syndrome)
- SLC2A1 (solute carrier family 2 member 1)
- ARHGEF5 (Rho guanine nucleotide exchange factor 5)
- SCN1A (sodium voltage-gated channel alpha subunit 1)
- SCARB2 (scavenger receptor class B member 2)
- PRICKLE1 (prickle planar cell polarity protein 1)
- PRNP (prion protein (Kanno blood group))
- NPAP1 (nuclear pore associated protein 1)
- CLCN2 (chloride voltage-gated channel 2)
- KCNH5 (potassium voltage-gated channel subfamily H member 5)
- TRPC4 (transient receptor potential cation channel subfamily C member 4)
- GABRR1 (gamma-aminobutyric acid type A receptor subunit rho1)
- CLCN4 (Cl-/H+ antiporter 4)
- GRM4 (glutamate metabotropic receptor 4)
- DEL15Q11.2 (Chromosome 15q11.2 deletion syndrome)
- PNPO (pyridoxamine 5'-phosphate oxidase)
- ZEB2 (zinc finger E-box binding homeobox 2)
- CACNA1H (calcium voltage-gated channel subunit alpha1 H)
- DEPDC5 (DEP domain containing 5, GATOR1 subcomplex subunit)
- SCN9A (sodium voltage-gated channel alpha subunit 9)
- CHRM3 (cholinergic receptor muscarinic 3)
- KCNQ2 (potassium voltage-gated channel subfamily Q member 2)
- KCTD7 (potassium channel tetramerization domain containing 7)
- KCNT1 (potassium sodium-activated channel subfamily T member 1)
- VRK2 (VRK serine/threonine kinase 2)
- SCN2A (sodium voltage-gated channel alpha subunit 2)
